FAM177A1 (Homo sapiens): relations recorded in curated interaction databases

FAM177A1 interacts with AAGAB (BioGRID) [PMID 26186194, 33961781]; AKAP1 (BioGRID) [PMID 34079125]; ALOXE3 (BioGRID) [PMID 33961781]; AQP6 (IntAct/BioGRID) [PMID 32296183]; ARMCX3 (BioGRID) [PMID 26186194]; C12orf43 (IntAct/BioGRID) [PMID 26186194, 28514442]; CASP6 (IntAct) [PMID 32814053]; CLCN7 (IntAct/BioGRID) [PMID 26186194, 28514442, 33961781]; DCUN1D5 (IntAct/BioGRID) [PMID 26186194, 28514442]; DERL1 (BioGRID) [PMID 34079125]; DHX38 (IntAct/BioGRID) [PMID 26186194, 28514442]; DNAJC25 (BioGRID) [PMID 33957083]; DPM3 (IntAct/BioGRID) [PMID 32296183]; DUSP22 (BioGRID) [PMID 27432908]; EEF1A2 (BioGRID) [PMID 26186194, 33961781]; ELOVL4 (IntAct/BioGRID) [PMID 32296183]; FAM204A (IntAct/BioGRID) [PMID 26186194, 28514442, 33961781]; FATE1 (IntAct/BioGRID) [PMID 32296183]; GPKOW (IntAct/BioGRID) [PMID 26186194, 28514442, 33961781]; GTF2F2 (IntAct/BioGRID) [PMID 26186194, 28514442]; HSD17B11 (BioGRID) [PMID 34079125]; IRAK1 (BioGRID) [PMID 34799425]; JAGN1 (IntAct/BioGRID) [PMID 32296183]; LAMP2 (IntAct) [PMID 32814053]; LORICRIN (BioGRID) [PMID 33961781].
FAM177A1 interacts with MAP3K7 (BioGRID) [PMID 34799425]; MRPS31 (IntAct/BioGRID) [PMID 28514442]; NAPG (IntAct/BioGRID) [PMID 28514442, 33961781]; NCEH1 (IntAct/BioGRID) [PMID 28514442, 33961781]; ODR4 (IntAct/BioGRID) [PMID 26186194, 28514442, 33961781]; OSTM1 (IntAct/BioGRID) [PMID 26186194, 28514442]; PBX3 (IntAct/BioGRID) [PMID 32296183]; RHOJ (IntAct/BioGRID) [PMID 26186194, 28514442, 33961781]; RIOK1 (IntAct/BioGRID) [PMID 26186194, 28514442]; SAR1B (BioGRID) [PMID 26186194]; SEC62 (BioGRID) [PMID 34079125]; SGPL1 (IntAct/BioGRID) [PMID 32296183]; SH3GLB1 (IntAct) [PMID 32814053]; SLC27A2 (IntAct/BioGRID) [PMID 26186194, 28514442, 33961781]; SLC4A1AP (BioGRID) [PMID 26186194]; SLX9 (IntAct/BioGRID) [PMID 26186194, 28514442]; STEAP3 (IntAct/BioGRID) [PMID 26186194, 28514442, 33961781]; STK38L (IntAct) [PMID 30108113]; SUGP1 (IntAct/BioGRID) [PMID 26186194, 28514442]; TGS1 (IntAct/BioGRID) [PMID 26186194, 28514442, 33961781]; TMPRSS13 (BioGRID) [PMID 33961781]; TMX2 (IntAct/BioGRID) [PMID 32296183]; TRAF6 (BioGRID) [PMID 34799425]; TRIM67 (BioGRID) [PMID 36215168]; TUBB2B (BioGRID) [PMID 33961781].
FAM177A1 interacts with UFSP2 (IntAct/BioGRID) [PMID 26186194, 28514442, 33961781]; VPS13B (IntAct/BioGRID) [PMID 26186194, 28514442, 33961781].